Set: TG(20:3(5Z,8Z,11Z)/20:2n6/22:4(7Z,10Z,13Z,16Z))
Species: Homo sapiens
Database: Harmonizome dataset HMDB Metabolites of Enzymes
Link: http://www.hmdb.ca/metabolites/HMDB51184
Set type: metabolite
Association: protein-metabolite associations by manual literature curation
Measurement: association by literature curation

Genes (34):
APOA1, APOA4, APOA5, APOB, APOC3, APOE, CD36, CEL, CES1, CETP, CPT1A, CPT1B, CPT2, DGAT1, DGAT2, LIPA, LIPC, LIPE, LIPF, LIPG, LPL, MGLL, MOGAT1, MOGAT2, MOGAT3,
MTTP, P4HB, PLB1, PNLIP, PNLIPRP1, PNLIPRP2, PNPLA3, PNPLA4, SLC27A1
